Organism: Homo sapiens
Source: DoRothEA
Confidence scale: A (highest, curated) to E (lowest, predicted from motifs or co-expression)

Confidence A, negative mode of regulation (10):
CCM2 GULP1 EPO PNPLA8 SGK1 CYBB PPARG TGFB2 DRC8 APEX1

Confidence A, positive mode of regulation (30):
- AR (androgen receptor)
- GPR146 (G protein-coupled receptor 146)
- CTSH (cathepsin H)
- DPYSL2 (dihydropyrimidinase like 2)
- WT1 (WT1 transcription factor)
- ANGPT2 (angiopoietin 2)
- ARRDC4 (arrestin domain containing 4)
- MYC (MYC proto-oncogene, bHLH transcription factor)
- HTR5A (5-hydroxytryptamine receptor 5A)
- MS4A2 (membrane spanning 4-domains A2)
- FOXO3 (forkhead box O3)
- TIPE1 (TNF alpha induced protein 8 like 1)
- PLSCR2 (phospholipid scramblase 2)
- VWA5A (von Willebrand factor A domain containing 5A)
- ICAM4 (intercellular adhesion molecule 4 (Landsteiner-Wiener blood group))
- NOS3 (nitric oxide synthase 3)
- ELMO1 (engulfment and cell motility 1)
- FCER1A (Fc epsilon receptor Ia)
- IL33R (interleukin 33 receptor)
- ACKR1 (atypical chemokine receptor 1 (Duffy blood group))
- PPP1R15A (protein phosphatase 1 regulatory subunit 15A)
- PSD4 (pleckstrin and Sec7 domain containing 4)
- FDPS (farnesyl diphosphate synthase)
- GATA1 (GATA binding protein 1)
- ADH1A (alcohol dehydrogenase 1A (class I), alpha polypeptide)
- AMOTL1 (angiomotin like 1)
- LYL1 (LYL1 basic helix-loop-helix family member)
- CCRL2 (C-C motif chemokine receptor like 2)
- HMGB1 (high mobility group box 1)
- PECAM1 (platelet and endothelial cell adhesion molecule 1)

Transcription factor: GATA2 (GATA binding protein 2)
